pyrimidine
Homo sapiens, Harmonizome dataset GeneRIF Biological Term Annotations

The parent compound of the pyrimidines; a diazine having the two nitrogens at the 1- and 3-positions. (Chemical Entities of Biological Interest Ontology, CHEBI_16898)

Set type: biological term
Association: gene-biological term associations from literature-supported statements describing functions of genes
Measurement: association by literature curation

Genes (36):
- OAS1 (2'-5'-oligoadenylate synthetase 1)
- SLC28A1 (solute carrier family 28 member 1)
- MBNL1 (muscleblind like splicing regulator 1)
- DPYD (dihydropyrimidine dehydrogenase)
- NT5C3A (5'-nucleotidase, cytosolic IIIA)
- REV3L (REV3 like, DNA directed polymerase zeta catalytic subunit)
- TP53 (tumor protein p53)
- U2AF1 (U2 small nuclear RNA auxiliary factor 1)
- DEK (DEK proto-oncogene)
- CHEK1 (checkpoint kinase 1)
- PGK1 (phosphoglycerate kinase 1)
- U2AF2 (U2 small nuclear RNA auxiliary factor 2)
- PIK3CG (phosphatidylinositol-4,5-bisphosphate 3-kinase catalytic subunit gamma)
- OGG1 (8-oxoguanine DNA glycosylase)
- TNF (tumor necrosis factor)
- PTBP2 (polypyrimidine tract binding protein 2)
- PCBP1 (poly(rC) binding protein 1)
- DHODH (dihydroorotate dehydrogenase (quinone))
- POLH (DNA polymerase eta)
- PTBP1 (polypyrimidine tract binding protein 1)
- SLC28A3 (solute carrier family 28 member 3)
- BLM (BLM RecQ like helicase)
- ODC1 (ornithine decarboxylase 1)
- SLC25A36 (solute carrier family 25 member 36)
- ATR (ATR checkpoint kinase)
- TH (tyrosine hydroxylase)
- AKT1 (AKT serine/threonine kinase 1)
- ATM (ATM serine/threonine kinase)
- PARK7 (Parkinsonism associated deglycase)
- SFPQ (splicing factor proline and glutamine rich)
- DDB2 (damage specific DNA binding protein 2)
- PRKDC (protein kinase, DNA-activated, catalytic subunit)
- NEIL1 (nei like DNA glycosylase 1)
- SLC25A33 (solute carrier family 25 member 33)
- APOBEC3G (apolipoprotein B mRNA editing enzyme catalytic subunit 3G)
- XPC (XPC complex subunit, DNA damage recognition and repair factor)
